Organism: Homo sapiens
Source: Harmonizome dataset DisGeNET Gene-Disease Associations
Set type: disease
Association: gene-disease associations curated from genetic association studies
Measurement: genetic association by data aggregation from genome-wide association and other genetic association studies

Genes (10):
HPD, NAA15, PDSS1, SMS, DLGAP3, SEPHS1, TBX4, KMT2E, SLC6A4, HTR2A

Set: Skin-Picking
Link: https://www.disgenet.org/browser/0/1/0/C1696701
